Organism: Mus musculus
Source: Gene Ontology annotations
Aspect: molecular function
Evidence codes: IEA electronic annotation; ISO sequence orthology; ISS sequence or structural similarity

Genes annotated directly (1):
- Minpp1 (multiple inositol polyphosphate histidine phosphatase 1): enables, ISS; ISO; IEA

GO term: inositol hexakisphosphate 3-phosphatase activity
Catalysis of the reaction: myo-inositol hexakisphosphate + H2O = D-myo-inositol 1,2,4,5,6-pentakisphosphate + phosphate.
Identifier: GO:0016158
Synonyms: 3-phytase activity; myo-inositol-hexaphosphate 3-phosphohydrolase activity; phytate 3-phosphatase activity
Parent terms: is a inositol hexakisphosphate phosphatase activity
